# N-(2-(4-(2-methoxyphenyl)-1-piperazinyl)ethyl)-N-(2-pyridinyl)cyclohexanecarboxamide

Organism: Homo sapiens
Source: Harmonizome dataset CTD Gene-Chemical Interactions
Set type: chemical
Association: gene-chemical associations by manual literature curation
Measurement: association by literature curation

Genes (7):
DRD2, MAPK3, DDC, MAPK1, HTR1A, CCND1, CREB1

Link: http://ctdbase.org/detail.go?type=chem&acc=C090413
